# Kniest dysplasia

Organism: Homo sapiens
Source: Rat Genome Database disease ontology annotations
Evidence codes: EXP inferred from experiment; IAGP association of genotype and phenotype

An osteochondrodysplasia that has material basis in a mutation in the COL2A1 gene which results in dwarfism with a short trunk and limbs as well as vision and hearing problems. The disease has symptom large joints, has symptom wide set eyes, has symptom round flat face.

Genes annotated directly (1):
- COL2A1 (collagen type II alpha 1 chain): EXP from CTD PMID:11297324; IAGP from ClinVar; IAGP from OMIM; 12 more

Identifier: DOID:0080045
Synonyms: Kniest Chondrodystrophy; Kniest Syndrome; Swiss Cheese Cartilage Dysplasia
Parent terms: is a autosomal dominant disease; is a osteochondrodysplasia; is a cleft palate; is a collagen disease; is a Hyaline Membrane Disease; is a Dwarfism
